GT3a binding targets
Arabidopsis thaliana, Plant Cistrome DAP-seq (O'Malley et al. 2016)

Family: Trihelix
GEO sample: GSM1925679
Assay: DAP-seq on native, methylated leaf genomic DNA
Peaks: 1320
Target rule: peak summit from 1,000 bp upstream to 200 bp downstream of the gene start

Genes with a peak near their start (774):
CYP71A20, AT5G10525, AT4G14530, MIR167d, MIR156h, AT1G19980, AT1G75490, AT1G64140, AT1G02990, BGLU5, AT5G56369, AT4G36700, AT5G37740, AT4G08460, AT2G27800, SKS2, AT2G44870, emb2731, AT3G21690, CIPK18, AT1G23070, AT2G34110, AT3G63050, RPT1A, AT3G53600,
AT1G27710, AT5G26970, AT3G52561, AT2G41445, TEJ, AT3G41979, CID13, ABCC8, AT5G05520, AT2G44860, AT2G37880, AT2G21520, AT3G15090, AT4G22830, COI1, AT3G56370, AT2G27505, AT2G42920, AT5G52850, AT3G20720, UGT76E1, AT2G02490, AT1G75230, WRKY75, ACX1,
CYP708A3, AT1G70650, AT3G59640, AT1G62420, AT3G47800, VIP2, AT1G26798, AT5G62560, AT2G47780, AT1G11185, RVE8, AT2G22760, AT3G22275, TPPF, AT3G60540, AT4G00895, AT5G13360, ADR1, GTE3, SDF2, AT5G07730, RRTF1, HSP17.4, NAC077, BGL2,
AT1G20310, RPT2, MK, rps15ae, AT2G25460, AT3G24518, AT2G47610, AT1G67820, AT1G68270, AT3G21570, AT1G57610, AT-HF, AT3G50800, AT4G39550, MYBR1, BTI2, AT5G42957, AT3G62260, CH1, INT1, CYP76G1, ORA47, AT1G23850, DCI1, MYBC1,
AT2G23110, TCP8, AGO1, AT5G61865, MGDC, AT1G27700, AT4G21010, BBX10, AT1G06620, CAT7, AT1G11710, PMT6, BAM5, AT4G21970, VAT1, SKP2A, ECIP1, ATU2AF35A, AT5G53620, AT1G52220, AT2G39300, TEM1, AT2G38660, AT1G14010, MAPKKK21,
DGD1, AT4G34420, LCR7, AT5G58920, BRH1, NUA, PUB19, AT4G28940, TOPP7, AT3G51220, AT2G47350, AT2G43320, ABCG38, HL, AT1G71090, AT4G12850, AT1G62780, AT2G35750, AT5G57250, AT2G29170, TMT1, AT4G14315, RPAC43, AT3G52905, ITPK1,
AT1G57613, HVA22B, AT5G37478, AT3G58280, AT5G38680, EMB3114, AT5G40140, AT1G65120, MIR861, AFP3, AT5G56190, APC3, AT3G08990, AT1G73620, HMT3, AT5G17270, ARF11, AT5G05250, RBOHB, AT5G37960, PUT2, RAB8C, AGL94, AT2G21440, AT2G44200,
RPL23AA, AT1G74929, AT2G31560, PGL5, KCS6, EB1a, AT1G61150, AT5G65445, PEPR2, AT3G58640, SDN2, FLR1, ASG1, AT3G14330, AT1G30130, AT5G44720, AT4G39195, OPR3, AT5G26690, MC7, BHLH92, AT2G46420, BIP3, S6K2, AT1G77200,
AT3G23940, TET3, AT5G16210, Cand2, AT5G10290, ATAF2, AT5G36920, AT4G12432, AT4G18440, RLP11, AT5G18420, TIFY7, AT3G14140, FdC2, AT1G66880, HAOX1, IAR3, BGAL14, AT2G37050, AT1G63300, PHL1, AT1G32583, AT1G68620, NTMC2T5.1, AT4G33800,
AT5G12440, AT2G31725, AT2G35760, EXO70H8, AT4G05630, ILL6, AT5G16286, AT3G51090, AT3G43110, AT1G24090, AAS, DFR, PDH-E1 BETA, AT4G21020, AT4G16260, AT1G30200, EIF4G, UGT85A1, VFB1, MAF5, AT1G77800, E1 ALPHA, AT4G25390, P58IPK, UGT85A7,
AT1G57620, AOP3, AT1G80870, TCP11, AT5G19110, TMAC2, AT1G02660, CTL2, AT2G44578, AT2G33780, AT3G54440, AT2G03470, AT5G12340, LCR53, AT2G40745, CXIP4, AT2G35170, TPPG, AT5G46920, XTH26, AT5G28237, LST8-2, PROPEP2, AT3G12320, RHA1B,
AT2G23100, AT2G04300, SCPL19, AT2G18540, AT1G14755, RHM1, AT4G11911, AT4G11560, BBX27, AT5G51960, AT1G68185, AT2G47370, RAP2.6, AT1G11230, AT2G06420, AT1G32120, CSLA01, GSTU9, AT5G39895, AT3G07250, DAR2, SVR7, CYP96A4, AT2G41400, AT3G43240,
AT1G56165, ZW9, AT2G36695, AT3G22710, AT3G23570, GID1A, AT1G20920, AT5G42960, BAP1, APPR6, AT5G51950, AT5G12460, AT1G24320, AT5G56980, PUP12, AT5G43560, AT5G26700, RKP, AT1G51120, RbcX1, AT3G09500, UGT85A3, AT5G38550, HKL1, AT1G54410,
ATK1, TOM1, CDKC2, AT1G19000, CYP71B21, BTI3, AT2G43760, AT3G25855, AT2G29180, AT2G33720, ERF-1, AT3G02510, AT1G44125, NF-YC2, KNAT7, AT4G23740, AT2G19790, AT3G22968, LecRK-I.9, LP1, AT3G01930, AT3G21100, LOG6, AT1G52420, AT4G16660,
NdhL, PNC2, NAI2, AT3G60972, AT1G28375, MKK9, AT1G02670, AT1G60783, FTRA1, AO1, AT5G02570, AT1G61065, AT4G20250, OZF2, AAE15, NATA1, SHD, AT1G10000, AT1G19970, CLE19, AT4G00893, FaTA, AT3G59350, AT4G33840, AT2G28790,
AT2G26200, AT5G03230, AT2G40200, NAC102, AT1G72160, AT4G32920, ORP2A, WIP1, SARA1A, AT3G47920, AT5G39790, AT1G44790, LAP1, AT1G72170, AT5G53050, AT4G37240, AT4G11355, AT2G29510, PAO1, AT5G25800, BUB3.1, AT5G03204, AT3G25570, AT3G63003, AT1G77790,
SDS, AT2G15950, HVA22J, RSZ21, AT5G02350, CAM1, GC1, IDD1, AT4G30540, PGLCT, EDS1, AT3G55566, NAT12, IRT2, AT4G32530, AT4G12840, AT5G01260, AT1G12590, AT5G40340, AT5G04830, AT4G29420, AT3G51450, CYP81D6, AT1G49520, MYB113,
UKL2, AT1G79300, TOZ, ARL2, MBD11, AT5G09630, AT3G59630, SOT16, MPK7, AT1G69570, MYB19, AT3G50550, AT1G59860, GATL3, CRR4, LAC16, AT3G60440, GIP1, PAP1, AT5G39800, AT3G59340, AT1G16080, EIL2, AT4G30240, RK2,
HB-12, RIE1, RD20, WNK2, AT4G35850, IPK1, AAP8, AT3G54802, AT3G08636, WRKY47, ABCD1, BGAL16, RABA4B, bZIP4, AT5G35560, AT3G57980, AT3G46150, AT5G10340, ANT, AT5G45700, WRKY40, LUL1, AT2G05910, CYP71B17, AT1G63640,
TLP8, AT3G19630, AT2G36724, AT2G18340, AT5G07650, WRKY4, AT5G62710, AT1G73160, SFH12, ATX1, AT5G05480, SPA2, RSH3, MPK19, AT3G52220, TRFL4, AT4G29310, AT3G63006, AT4G13800, AT3G47543, AT3G57340, AT1G11850, AT1G23710, BON3, MIR164c,
SPR1, SWEET6, AtLEA4-1, AT3G59490, AT1G14450, SUVH5, AT4G12617, AT3G59940, AT1G02575, ECA4, AT1G77420, AT1G06610, AT1G54380, AT5G07315, ERF2, PYL2, AT4G11350, AT2G47690, AT4G21910, AT1G19200, AT1G13755, AT4G25386, AT4G12130, AT2G44700, AT3G55410,
AT2G32415, ARP8, TOE2, P4H5, AT1G64255, MYB73, AT3G05670, DJ1F, FLS2, AT5G51340, AT1G78560, AT1G01240, AT3G59170, ACR1, AT1G70750, AT2G47680, MYB12, AT3G25573, AT3G27150, NAC2, PG2, AT1G15830, AT3G19680, BEH2, EBP,
BCB, AT2G44198, PEPR1, MSRB7, AT1G68110, AT3G05440, RBL4, HOL2, MES5, AT2G46308, AT2G30560, CSLA10, CRF5, TPS02, SAP10, AT2G19180, AT2G21235, AT1G21528, AT4G08240, AT5G27440, JAZ5, AT5G52530, BCAT4, LrgB, AT2G22050,
AT5G52150, AT4G01730, GSTU6, AT4G10955, AT1G63610, SMC6A, TET11, BIM2, AT3G20710, AT1G24330, LUP1, AT3G50880, AOC2, AT5G16640, AT2G31550, SBH2, AT5G50335, AT1G35516, AT5G28830, AT2G40460, HMG, AT5G55040, UGE5, DML2, MAP70-5,
AT4G04760, AT3G44171, AT5G40348, AT3G08640, WRKY39, AT1G22882, CYP96A15, PSAH2, AT1G08985, OASB, ATOEP16-2, AT3G61180, UBP18, AT3G46160, AT5G53420, AT1G04330, AT1G64142, AT3G22220, AT3G56408, AT3G22970, AT4G27852, AT4G36600, BTS, AT3G52230, AT5G44680,
CSY3, NAP, AT1G71080, AT3G13662, PES2, AT5G08110, BBX9, AT2G47660, AT5G55840, AT1G61930, AT1G12630, AT5G16285, AT1G05290, AT1G05540, AT3G16350, GRX480, AT4G37432, PECT1, ERD2, MIR319b, AT3G05000, MIR404, DMS3, CYP82G1, AT5G03220,
JAZ3, AT1G66553, AT1G62520, DNMT2, AT1G04140, AT3G14340, AT2G35155, MSRB5, AT5G56100, AT4G10940, AT3G58560, AT3G59500, AT2G40230, VSR3, ATSDI1, AT3G04250, AT5G19100, AT2G18860, AT1G04840, AT2G45685, AT5G20670, MSRB6, WOX13, AT5G20225, CRK2,
GAUT7, AT5G05510, NF-YB3, AT4G22592, AT1G62850, AT4G18340, AT4G30490, MGT4, MIR777, AT3G25572, AT3G07830, TRI, AT3G10595, SWEET16, emb1441, AT2G30600, AT5G24450, FBS3, AT2G32150, AT1G73660, AT3G11150, NCED9, LEC2, RLP33, TIFY10B,
AT4G14310, AT3G18215, AT4G39986, AT4G19670, AT5G43620, RDUF2, AT1G76940, AT1G02770, UBP17, SHH1, AT2G24350, LTA2, AGL101, AT1G60610, AT1G54420, AT1G77370, RNR2A, AT3G18210, PP5.2, AT4G16155, SUR1, AT3G44870, BUG22, BAM1, EMB976,
JAZ8, AT2G43930, AT4G11570, ABCG35, ESE1, AT3G47550, PSBQA, AT2G01023, LOL1, DMP2, AT2G47380, BIP1, JAZ7, LHCB6, CLE41, AT5G01250, UVH1, AT5G21960, FVE, AT5G16140, AT1G77350, AT1G06590, AT3G17130, AT1G34570, SOB3,
MYC2, SOT18, MGP3, SWI1, AT3G27809, AT5G02170, MTP11, MEB1, NAC049, SOBIR1, PP2-B15, CRS1, AT3G13000, MIR400, JAZ1, AT3G43420, AT4G35670, SEC, AT2G34590, AT2G15960, AT1G35340, AT4G38670, AT5G53790, AT1G14020
